congenital stromal corneal dystrophy
Homo sapiens, DISEASES (Jensen lab), knowledge channel; confidence from 1 to 5

A stromal dystrophy that is characterized by the presence of bilateral corneal opacities that can be seen at or shortly after birth.

Identifier: DOID:0060445
Synonyms: congenital hereditary stromal dystrophy; congenital hereditary stromal dystrophy of the cornea; congenital stromal dystrophy of the cornea; CSCD; DCN-RELATED CONDITION; decorin-associated congenital stromal corneal dystrophy
Parent terms: is a stromal dystrophy; is a physical disorder

Genes annotated directly (1):
- DCN (decorin): confidence 5, MedlinePlus
